Organism: Homo sapiens
Source: Harmonizome dataset Reactome Pathways
Set type: pathway
Association: protein-pathway associations from curated pathways
Measurement: association by literature curation

Genes (14):
- POLD1 (DNA polymerase delta 1, catalytic subunit)
- PRIM1 (DNA primase subunit 1)
- PRIM2 (DNA primase subunit 2)
- RFC1 (replication factor C subunit 1)
- RFC5 (replication factor C subunit 5)
- RFC3 (replication factor C subunit 3)
- RFC2 (replication factor C subunit 2)
- POLD3 (DNA polymerase delta 3, accessory subunit)
- PCNA (proliferating cell nuclear antigen)
- POLD4 (DNA polymerase delta 4, accessory subunit)
- POLD2 (DNA polymerase delta 2, accessory subunit)
- RFC4 (replication factor C subunit 4)
- POLA1 (DNA polymerase alpha 1, catalytic subunit)
- POLA2 (DNA polymerase alpha 2, accessory subunit)

Gene list: Polymerase switching
Link: http://www.reactome.org/PathwayBrowser/#/R-HSA-69091
